# PDGFA (platelet derived growth factor subunit A)

Organism: Homo sapiens
Source: TransmiR v3, literature

Activated microRNAs (2):
- hsa-mir-1274b: PMID 26315405
- hsa-mir-138: PMID 24792185
